microRNA set: GO0008047 enzyme activator activity
Species: Rattus norvegicus
Database: miEAA, miRWalk GO mature

microRNAs (1):
- rno-miR-290
